Organism: Danio rerio
Source: Gene Ontology annotations
Aspect: biological process
Evidence codes: IBA biological aspect of ancestor; IMP mutant phenotype; ISS sequence or structural similarity

Genes annotated directly (5):
- aktip (akt interacting protein): involved in, ISS
- fhip1b (FHF complex subunit HOOK interacting protein 1B): involved in, ISS; IBA
- hook1 (hook microtubule tethering protein 1): involved in, ISS
- vps18 (VPS18 core subunit of CORVET and HOPS complexes): acts upstream of or within, IMP PMID:16000385 | involved in, IBA
- vps41 (VPS41 subunit of HOPS complex): involved in, IMP PMID:33764426

Genes annotated directly: involved in, IBA (7):
- vamp7 (vesicle associated membrane protein 7)
- mgrn1b (mahogunin, ring finger 1b)
- dennd3a (DENN domain containing 3a)
- trak1a (trafficking protein, kinesin binding 1a)
- dennd3b (DENN domain containing 3b)
- mgrn1a (mahogunin, ring finger 1a)
- plekhf2 (pleckstrin homology and FYVE domain containing 2)

Further genes annotated to more specific terms (2):
- mvb12a (multivesicular body subunit 12A)
- vcp (valosin containing protein)

GO term: endosome to lysosome transport
The directed movement of substances from endosomes to lysosomes.
Identifier: GO:0008333
Parent terms: is a lysosomal transport; is a vesicle-mediated transport
Child terms with annotated genes: endosome to lysosome transport via multivesicular body sorting pathway (2)
